GO term: serine palmitoyltransferase complex
Species: Canis lupus familiaris
Database: Gene Ontology annotations
Description: A protein complex that catalyses the condensation of L-serine with palmitoyl-CoA to form 3-ketosphinganine, the sphingoid base which is the starting point for all sphingolipids. In bacteria the enzyme is a cytoplasmic homodimer, whereas in eukaryotes the enzyme is a multiprotein complex localised to the endoplasmic reticulum. The eukaryotic complex consists of catalytic components (SPTLC1, SPTLC2 and SPTLC3 in humans; LCB1 and LCB2 in S. cerevisiae) and regulatory components, which include activators (SPTSSA/SPTSSB in humans, TSC3 in S. cerevisiae) and negative regulators (ORMDL1/ORMDL2/ORMDL3 in humans, ORM1/2 in S. cerevisiae ).
Identifier: GO:0017059
Parent terms: is a palmitoyltransferase complex
Aspect: cellular component
Evidence codes: IBA biological aspect of ancestor; IEA electronic annotation

Genes annotated directly: part of, IBA; IEA (4):
ORMDL3, SPTLC3, SPTSSA, SPTLC2

Genes annotated directly: part of, IBA (5):
- A0A8I3NLS7
- A0A8I3QII0
- A0A8I3Q0K3
- ORMDL1 (ORMDL sphingolipid biosynthesis regulator 1)
- ORMDL2 (ORMDL sphingolipid biosynthesis regulator 2)
